BHT-101
Homo sapiens, Harmonizome dataset GDSC Cell Line Gene Expression Profiles

Set type: cell line
Association: gene-cell line associations by differential expression of gene across cell lines
Measurement: gene expression by microarray

High expression (125):
- MRPS28 (mitochondrial ribosomal protein S28)
- IMPA1 (inositol monophosphatase 1)
- RB1CC1 (RB1 inducible coiled-coil 1)
- COPS5 (COP9 signalosome subunit 5)
- MTMR11 (myotubularin related protein 11)
- ZFAND1 (zinc finger AN1-type containing 1)
- UBL4A (ubiquitin like 4A)
- PRKDC (protein kinase, DNA-activated, catalytic subunit)
- SPIDR (scaffold protein involved in DNA repair)
- ASPH (aspartate beta-hydroxylase)
- SOD2 (superoxide dismutase 2)
- IDH3G (isocitrate dehydrogenase (NAD(+)) 3 non-catalytic subunit gamma)
- VNN1 (vanin 1)
- TLR6 (toll like receptor 6)
- ELOC (elongin C)
- RRS1 (regulator of ribosome synthesis 1)
- SNX16 (sorting nexin 16)
- KLRC3 (killer cell lectin like receptor C3)
- RNF139 (ring finger protein 139)
- LIAS (lipoic acid synthetase)
- ATP6V1H (ATPase H+ transporting V1 subunit H)
- HPRT1 (hypoxanthine phosphoribosyltransferase 1)
- CFB (complement factor B)
- UTP14A (UTP14A small subunit processome component)
- MRPL15 (mitochondrial ribosomal protein L15)
- SERPINB4 (serpin family B member 4)
- WASHC5 (WASH complex subunit 5)
- TNFRSF4 (TNF receptor superfamily member 4)
- YIPF6 (Yip1 domain family member 6)
- ZBTB10 (zinc finger and BTB domain containing 10)
- MRPL13 (mitochondrial ribosomal protein L13)
- RND1 (Rho family GTPase 1)
- ATP1A2 (ATPase Na+/K+ transporting subunit alpha 2)
- IK (IK cytokine)
- TYW2 (tRNA wybutosine-synthesizing protein 2)
- CEBPD (CCAAT enhancer binding protein delta)
- PEX2 (peroxisomal biogenesis factor 2)
- ADAM15 (ADAM metallopeptidase domain 15)
- HNF4G (hepatocyte nuclear factor 4 gamma)
- UBE2W (ubiquitin conjugating enzyme E2 W)
- SLC1A7 (solute carrier family 1 member 7)
- DUSP13B (dual specificity phosphatase 13B)
- SERPINB3 (serpin family B member 3)
- MYC (MYC proto-oncogene, bHLH transcription factor)
- ABCC2 (ATP binding cassette subfamily C member 2)
- HTRA2 (HtrA serine peptidase 2)
- MGAT4B (alpha-1,3-mannosyl-glycoprotein 4-beta-N-acetylglucosaminyltransferase B)
- MRPL24 (mitochondrial ribosomal protein L24)
- OSGEPL1 (O-sialoglycoprotein endopeptidase like 1)
- RIOX2 (ribosomal oxygenase 2)
- RAB2A (RAB2A, member RAS oncogene family)
- PEX19 (peroxisomal biogenesis factor 19)
- RRAD (RRAD, Ras related glycolysis inhibitor and calcium channel regulator)
- ARFGEF1 (ARF guanine nucleotide exchange factor 1)
- PFDN6 (prefoldin subunit 6)
- SQSTM1 (sequestosome 1)
- TNFSF11 (TNF superfamily member 11)
- GRB14 (growth factor receptor bound protein 14)
- FGD6 (FYVE, RhoGEF and PH domain containing 6)
- PAEP (progestagen associated endometrial protein)
- DKC1 (dyskerin pseudouridine synthase 1)
- PVT1 (Pvt1 oncogene)
- ORM1 (orosomucoid 1)
- CCT3 (chaperonin containing TCP1 subunit 3)
- ZNF277 (zinc finger protein 277)
- MLF1 (myeloid leukemia factor 1)
- G6PD (glucose-6-phosphate dehydrogenase)
- ARMC1 (armadillo repeat containing 1)
- DUS4L (dihydrouridine synthase 4 like)
- IGFBP1 (insulin like growth factor binding protein 1)
- ITIH2 (inter-alpha-trypsin inhibitor heavy chain 2)
- IAPP (islet amyloid polypeptide)
- SRI (sorcin)
- MTFR1 (mitochondrial fission regulator 1)
- MPP1 (MAGUK p55 scaffold protein 1)
- TLR1 (toll like receptor 1)
- CDC37 (cell division cycle 37, HSP90 cochaperone)
- CHCHD7 (coiled-coil-helix-coiled-coil-helix domain containing 7)
- FNDC3B (fibronectin type III domain containing 3B)
- IL15RA (interleukin 15 receptor subunit alpha)
- NSMCE2 (NSE2 SUMO ligase component of SMC5/6 complex)
- ATF3 (activating transcription factor 3)
- PNRC1 (proline rich nuclear receptor coactivator 1)
- GCLM (glutamate-cysteine ligase modifier subunit)
- CDKN2B (cyclin dependent kinase inhibitor 2B)
- MSR1 (macrophage scavenger receptor 1)
- NAA10 (N-alpha-acetyltransferase 10, NatA catalytic subunit)
- CCL5 (C-C motif chemokine ligand 5)
- PAPPA2 (pappalysin 2)
- VCPIP1 (valosin containing protein interacting protein 1)
- MTERF3 (mitochondrial transcription termination factor 3)
- IFRD1 (interferon related developmental regulator 1)
- TRIB1 (tribbles pseudokinase 1)
- KYNU (kynureninase)
- NFKB2 (nuclear factor kappa B subunit 2)
- CST4 (cystatin S)
- FGL1 (fibrinogen like 1)
- LGALS2 (galectin 2)
- UGDH (UDP-glucose 6-dehydrogenase)
- NOP16 (NOP16 nucleolar protein)
- TM4SF5 (transmembrane 4 L six family member 5)
- RHEB (Ras homolog, mTORC1 binding)
- SDHB (succinate dehydrogenase complex iron sulfur subunit B)
- GTPBP4 (GTP binding protein 4)
- CST1 (cystatin SN)
- UQCRB (ubiquinol-cytochrome c reductase binding protein)
- KLF6 (KLF transcription factor 6)
- DNTTIP2 (deoxynucleotidyltransferase terminal interacting protein 2)
- ORC3 (origin recognition complex subunit 3)
- PRMT3 (protein arginine methyltransferase 3)
- LBP (lipopolysaccharide binding protein)
- TSEN2 (tRNA splicing endonuclease subunit 2)
- CLIC2 (CLIC family member 2)
- SLC39A1 (solute carrier family 39 member 1)
- AIFM1 (apoptosis inducing factor mitochondria associated 1)
- ACF (Asymmetric crying facies (Cayler cardiofacial syndrome))
- LONRF3 (LON peptidase N-terminal domain and ring finger 3)
- SNCG (synuclein gamma)
- CUTC (cutC copper transporter)
- HSD11B1 (hydroxysteroid 11-beta dehydrogenase 1)
- MTSS1 (MTSS I-BAR domain containing 1)
- IFI44L (interferon induced protein 44 like)
- LPCAT3 (lysophosphatidylcholine acyltransferase 3)
- DDX21 (DExD-box helicase 21)
- BCAP31 (B cell receptor associated protein 31)

Low expression (250):
ARPP21, CD83, AP3S2, WNT1, ARID3B, PLGLA, MAP4K2, GPR137, ZNF184, H4C4, SLC16A2, MAP2K6, ERBB4, SEPTIN6, HOXC13, CHRNA2, ASCL1, GPNMB, HDAC11, MPL, KCNA10, TOP3B, IGHMBP2, ABO, APOA4,
HTR6, ALDH9A1, MRPS14, EFNA5, ZNF592, BMP7, PIAS1, KLHL22, TOP3A, TLE5, CSPG4, SGCD, SMPD3, APAF1, SPINK2, MAG, GABBR2, CNKSR2, MEP1B, KALRN, ZNF410, SCGB1A1, IKZF3, CPS1-IT1, ZNF580,
BAD, ACE, HOXC5, OR2F2, HOXA9, DUSP21, GADD45G, SLC28A3, HMGCS1, TENT2, BMP5, CDS2, HAO1, HSPA1A, PPP2R5C, ADCK2, ZNF189, CFDP1, ALDOB, ZNF529, LRRC32, EPHB1, IGFBP7, ANO2, DMD,
ZFY, ELAVL4, SLC26A1, ELAVL3, PPP6C, NEFH, ZNF711, PHF2, HCG9, STX17, B3GALT2, THAP9, ELF5, UTF1, ZNF609, RTN1, TLX2, POU6F2, THPO, NENF, ABCA5, PACRG, DUT, GAD1, ICAM2,
PTCH2, ZNF500, NEMF, MYBPC2, KLHL25, ADH1B, CDHR5, RAI1, DEFA4, ENPP3, EP300, TCF15, SETD4, ZNF208, NDUFA6, EBAG9, ASIC2, CEP350, POU3F3, CDX2, RFPL1, SMG7, DDX42, MRPS11, TRMT2A,
HOXB13, ECM1, TACR2, P2RY14, OR5I1, DLG4, SP3, COL26A1, SNX1, APLNR, MYO9A, SYNGR1, GRIN2C, IFNW1, BRINP3, NPAS1, ZNF682, PPEF2, BRF1, CABP2, TG, SAE1, RNF40, ACSBG1, CIRBP,
PCDHB6, ALDH1A2, SEMA5A, DGCR11, TP53AIP1, ASPSCR1, RABGAP1, NUP133, SRP14, SLC26A10P, SRY, MEA1, GCK, VDAC3, OTULINL, IDUA, KCNF1, CADM4, GUCY2C, GOLGA1, DIAPH3, MAPKBP1, RNASE2, FOXD3, KLHL26,
CD5, ERCC1, FGF23, HSD3B2, SCAND1, TMA7, VTCN1, SIGLEC7, OSBPL7, ZNF446, ALDOAP2, ZNRF4, DLGAP2, DCXR, KLK13, DUOX2, RGS19, ATP4B, IFT27, TSPYL2, APPBP2, PART1, ADD2, TMSB15A, CLASP1,
COX7A1, PLVAP, RNF17, USH2A, RECQL5, FOXE1, GPR19, UCKL1, HDC, OMP, PMCH, ADCYAP1R1, AKT1, COCH, ELSPBP1, KLHL20, SCYL3, WDR26, KRTAP5-9, EFCC1, TMEM80, MACROH2A2, GLS2, IL36A, IFNA7,
ADPGK, TMEM134, APCS, APOBEC1, NFASC, CCS, CPLX3, CASP3, ZFYVE16, ATP11B, WNT8B, PFKL, OR2B2, NBR2, WNT16, EYA2, CD2BP2, IFNA17, HMX1, GABPB2, SEPHS2, CRYM, KAT6A, HLA-DRB4, SPI1
